Organism: Homo sapiens
Source: Alliance of Genome Resources disease annotations
Further genes annotated only to more specific terms: 584
Evidence codes: IAGP association of genotype and phenotype

Associated genes (2):
- LGR4 (leucine rich repeat containing G protein-coupled receptor 4): implicated, IAGP
- LHCGR (luteinizing hormone/choriogonadotropin receptor): implicated, IAGP PMID:8929952

Disease: gonadal disease
An endocrine system disease that is located in the gonads.
Identifier: DOID:2277
Synonyms: gonadal disorder; gonadal disorders
Parent terms: is a endocrine system disease
Child terms with annotated genes: ovarian disease (422); disorder of sexual development (104); hypogonadism (97); testicular disease (99); Precocious Puberty (4)
